Organism: Macaca mulatta
Source: Gene Ontology annotations
Aspect: biological process
Evidence codes: IEA electronic annotation

Genes annotated directly (2):
- FOXF1 (forkhead box F1): involved in, IEA
- SMO (smoothened, frizzled class receptor): involved in, IEA

GO term: midgut development
The process whose specific outcome is the progression of the midgut over time, from its formation to the mature structure. The midgut is the middle part of the alimentary canal from the stomach, or entrance of the bile duct, to, or including, the large intestine.
Identifier: GO:0007494
Parent terms: is a digestive tract development
